GO term: estrogen receptor signaling pathway
Species: Danio rerio
Database: Gene Ontology annotations
Description: A nuclear receptor-mediated signaling pathway initiated by an estrogen binding to an intracellular receptor of the nuclear receptor protein family, and ending with regulation of a downstream cellular process, e.g. transcription.
Identifier: GO:0030520
Synonyms: intracellular estrogen receptor signaling pathway; nuclear receptor-mediated estrogen signaling pathway
Parent terms: is a nuclear receptor-mediated steroid hormone signaling pathway
Aspect: biological process
Evidence codes: IBA biological aspect of ancestor; IEA electronic annotation

Genes annotated directly (4):
- esr2a (estrogen receptor 2a): involved in, IEA
- gper1 (G protein-coupled estrogen receptor 1): involved in, IBA
- esr1 (estrogen receptor 1): involved in, IBA
- esr2b (estrogen receptor 2b): involved in, IEA; IBA
